GeneRIF Biological Term Annotations
Organism: Homo sapiens
Source: Harmonizome
Statements describing functions of genes distilled from biomedical publications

RHOXF2, THG1L, TSC22D4 (thg1)
FUS, NGF, SMPD2, TGM2 (hyperosmolar)
AHSG, ESR2, HSF1, HSPA1A (l24)
GSTM1, MGMT (phephe)
FADS1, PPARG, SCD, STARD10 (stearoyl)
GLI1, GLI2 (su6668)
KRT1, KRT14, KRT5, RPLP2, SLC6A4 (l12)
GALT, LCT, MCM6, OXT, POU2F1, SLC22A1 (lactase)
APC, CD40, CD40LG, CRP, MME, SPAM1 (pouch)
JAG2, MYC (p4936)
EGLN1, ELOVL6, HIF1A, SPTLC3 (c16)
EGFR, IGF1R (icr62)
CCNQ, FGFR2, GJA1, GLI3, LMBR1, SHH (syndactyly; A synostosis that results_in the fusion of two or more digits. (Human Disease Ontology, DOID_11193))
CCL2, CHIT1, CXCL8, GALC, SNCA, TNF (krabbe)
MTHFR, SAA1, SLC22A12, SLC2A9 (sua)
ANO1, BEST1, BEST2, BEST3, KCNN4, PPP2R2B (bestrophin)
AKT1, CAMP, DEFB1, PTEN (proteus)
MIR369, MIR371A (mir3695p)
DMP1, FGF23, PTH, SSTR2 (phosphaturic)
CFTR, SNRPE (u12)
FGF2, PROK1, PROK2, PROKR1, PROKR2 (prokineticin)
TGFB1, TLR2, TLR4 (schenckii)
GRK2, CHRM3, GNAQ (m3ach)
ABCC6, CDAN1 (angioid)
CPB2, LYZ (decompression)
SCO1, SCO2, TSC22D3 (sco)
PDE8A, RAF1 (s259)
ATM, ATR, RUVBL1, RUVBL2, TELO2 (pikks)
CXCL12, IL1B (bursitis)
CTSD, FPR3, HEBP1 (f2l)
